Organism: Sus scrofa
Source: Gene Ontology annotations
Aspect: cellular component
Evidence codes: IEA electronic annotation

Genes annotated directly (1):
- LIN52 (lin-52 DREAM MuvB core complex component): part of, IEA

GO term: DRM complex
A transcriptional repressor complex that contains the lin-9, lin-35, lin-37, lin-52, lin-53, lin-5is involved in 4-, dpl-1 and efl-1 proteins, and is involved in cell fate specification.
Identifier: GO:0070176
Synonyms: DP/Rb/MuvB
Parent terms: is a RNA polymerase II transcription repressor complex
